Gene list: TG(18:2(9Z,12Z)/20:3n6/18:3(9Z,12Z,15Z))
Species: Homo sapiens
Database: Harmonizome dataset HMDB Metabolites of Enzymes
Link: http://www.hmdb.ca/metabolites/HMDB52674
Set type: metabolite
Association: protein-metabolite associations by manual literature curation
Measurement: association by literature curation

Genes (34):
- LIPG (lipase G, endothelial type)
- SLC27A1 (solute carrier family 27 member 1)
- APOA5 (apolipoprotein A5)
- APOA4 (apolipoprotein A4)
- PNLIPRP2 (pancreatic lipase related protein 2 (gene/pseudogene))
- LPL (lipoprotein lipase)
- APOA1 (apolipoprotein A1)
- CETP (cholesteryl ester transfer protein)
- PNPLA3 (patatin like domain 3, 1-acylglycerol-3-phosphate O-acyltransferase)
- PNLIP (pancreatic lipase)
- DGAT1 (diacylglycerol O-acyltransferase 1)
- P4HB (prolyl 4-hydroxylase subunit beta)
- PLB1 (phospholipase B1)
- PNPLA4 (patatin like domain 4, phospholipase and triacylglycerol lipase)
- CES1 (carboxylesterase 1)
- MGLL (monoglyceride lipase)
- MOGAT1 (monoacylglycerol O-acyltransferase 1)
- MTTP (microsomal triglyceride transfer protein)
- CPT2 (carnitine palmitoyltransferase 2)
- LIPC (lipase C, hepatic type)
- MOGAT2 (monoacylglycerol O-acyltransferase 2)
- CD36 (CD36 molecule (CD36 blood group))
- LIPF (lipase F, gastric type)
- DGAT2 (diacylglycerol O-acyltransferase 2)
- CPT1B (carnitine palmitoyltransferase 1B)
- LIPA (lipase A, lysosomal acid type)
- APOC3 (apolipoprotein C3)
- CEL (carboxyl ester lipase)
- PNLIPRP1 (pancreatic lipase related protein 1)
- MOGAT3 (monoacylglycerol O-acyltransferase 3)
- LIPE (lipase E, hormone sensitive type)
- APOB (apolipoprotein B)
- CPT1A (carnitine palmitoyltransferase 1A)
- APOE (apolipoprotein E)
